Organism: Homo sapiens
Source: ChEA3 tissue library, breast
Content: genes co-expressed with the factor in samples of this tissue

Co-expressed genes (300):
CACNA1A ALG14 PGBD4 PPIL6 ZNF333 GPALPP1 ZNF286B YIPF4 ZNF70 HNRNPA1P54 SLC3A1 PIAS2 ZNF546 ZNF100 ERCC4 PCDHB1 TRIM72 MTO1 ZNF26 INTS6 SAG TMEM192 ZNF891 ABHD1 SUZ12P1
ZNF506 GPLD1 RP11-111M22.2 FOXP2 HIF3A ZNF383 CHST12 DNAL1 SLC35E3 AP4S1 PCBD2 RAB2B CA5A CNR2 ZNF562 ZNF430 PCNX2 ZNF765 ZNF850 MIR9-1HG HELB SYT14 EFCAB11 SCLY HMGN1P14
CRPPA MS4A10 ATXN3 ST8SIA1 ZNF66 RSRC1 TOGARAM2 MORN3 ASB3 FBXO48 TRMT9B RPS6KA5 ACVR2B CTD-2369P2.10 ATP6V0A2 MAS1 EXOSC6 ABHD18 ZNF284 HINFP GSTO2 C2orf81 H2BC26 MEIOC SLC16A10
NANOG ZNF519 AC008686.1 SPATA17 RP5-994D16.11 TBR1 THAP6 ABRAXAS1 FEM1A GSG1 POU5F2 OPA3 TMEM212 RGS9 CCDC30 IL5RA C2orf92 MCF2L2 KPNA5 KLRD1 GPR35 TMEM182 ZNF766 ALG11 ZBTB25
ZNF99 ZNF154 ATP10B ZNF483 SYCP3 ZFP14 C4orf36 FRK GABPB2 LRRC36 WDPCP LCLAT1 ZNF440 GBP1P1 PTGIR DCLRE1C GCM1 ODF2L ZNF445 GALR1 RAD51D C5AR2 LINC02210 CCR4 LLNLF-187D8.1
CELF5 MYO3B ACOT11 KLHL33 RP11-74M13.4 PPP5D1P AC000367.1 CCDC125 GPATCH2 RP11-583F2.1 TBC1D32 ORC4 HTN1 ZNF493 NPFFR1 NIFKP4 FAM76A ZNF688 SHOX DNASE1 SLC25A48 EMX2 TMEM116 RP11-113I24.1 SRGAP2B
PIGP MTHFD2P1 SLC7A14 STXBP4 HLA-DQA1 EFR3B SCAI ZC2HC1C SCUBE1 ZNF283 SRGAP1 CELF4 TVP23C SLC30A4 RIPPLY3 SLFN12L CSPG4P12 ZNF280B INO80C KLLN IBA57 CTCFL SULT1B1 CHST6 CDKL5
TYW5 CYP3A5 CLN5 ZNF578 SLC30A7 ZNF793 RNASEH2B XKR9 LRRC37A PPM1N TMEM236 RPLP0P2 ABC7-42418200C9.1 CRYBB2P1 FGF13 IYD MIPOL1 CFAP69 HYKK LRRC57 L2HGDH PCDHA4 KCNV1 TTC39C SULT1A1
SLC38A6 DDX25 ZNF829 ZNF429 CDKL1 CCDC180 WTIP GRIA4 RP11-1016B18.1 ZC3H8 EFCAB6 SLC35A3 PPIAL4G RPAP2 DAPK2 MMS22L RP11-153M7.3 PXYLP1 ATP6AP1L CA5B BTBD7P1 XRCC2 TRIM41 TCAF2 IQCF3
COL28A1 IFT38 CSF2RA FSIP2 SLC25A16 CEBPZOS LCTL TCEANC2 ASPA OLA1P3 CYB5R4 CACNB4 NOPCHAP1 RP11-455G16.1 TCTN1 GDPGP1 ZSCAN30 DAW1 ACBD7 SCN3B KCTD19 MORC4 PAK3 KIR3DX1 EYS
LRRC2 RPS3AP46 ZNF674 GTF2IRD2 XPNPEP3 SCRG1 OLA1P2 ACSL6 ATP9B INTU CYB5R5 ZNF396 HERC2P8 USP8 TMEM45A ELAVL3 METTL2B CTD-2311M21.2 SCAND2P GYG2P1 RNF125 ZNF124 PDZD7 DZANK1 RNFT2
TMC2 ADAM32 CNKSR2 SAR1B ZKSCAN3 ZNF713 CYSLTR1 TIGD1 MRO ANKRD36BP2 CCDC122 NMNAT1 MYLK3 MAPKAPK5 GABBR2 ZSWIM1 ETFBKMT RP11-44F14.1 PARP15 ASTN2 RAD54L2 BCDIN3D TRIM59 ZNF566 RP5-1000K24.2

Transcription factor: ZNF268 (zinc finger protein 268)
